# cellular response to putrescine (GO:1904586)

Organism: Rattus norvegicus
Source: miEAA, GO Annotations indirect mature

microRNAs (2):
rno-miR-18a-5p, rno-let-7a-5p
